# TG(24:1(15Z)/20:3(5Z,8Z,11Z)/20:3n6)

Organism: Homo sapiens
Source: Harmonizome dataset HMDB Metabolites of Enzymes
Set type: metabolite
Association: protein-metabolite associations by manual literature curation
Measurement: association by literature curation

Genes (34):
- MOGAT1 (monoacylglycerol O-acyltransferase 1)
- CPT2 (carnitine palmitoyltransferase 2)
- APOE (apolipoprotein E)
- PNLIPRP1 (pancreatic lipase related protein 1)
- CEL (carboxyl ester lipase)
- MOGAT3 (monoacylglycerol O-acyltransferase 3)
- CPT1B (carnitine palmitoyltransferase 1B)
- PLB1 (phospholipase B1)
- CETP (cholesteryl ester transfer protein)
- LIPF (lipase F, gastric type)
- APOC3 (apolipoprotein C3)
- APOA4 (apolipoprotein A4)
- SLC27A1 (solute carrier family 27 member 1)
- APOA5 (apolipoprotein A5)
- LPL (lipoprotein lipase)
- MOGAT2 (monoacylglycerol O-acyltransferase 2)
- LIPG (lipase G, endothelial type)
- LIPC (lipase C, hepatic type)
- APOB (apolipoprotein B)
- CPT1A (carnitine palmitoyltransferase 1A)
- PNPLA3 (patatin like domain 3, 1-acylglycerol-3-phosphate O-acyltransferase)
- PNLIPRP2 (pancreatic lipase related protein 2 (gene/pseudogene))
- DGAT1 (diacylglycerol O-acyltransferase 1)
- LIPE (lipase E, hormone sensitive type)
- P4HB (prolyl 4-hydroxylase subunit beta)
- LIPA (lipase A, lysosomal acid type)
- CD36 (CD36 molecule (CD36 blood group))
- PNPLA4 (patatin like domain 4, phospholipase and triacylglycerol lipase)
- MTTP (microsomal triglyceride transfer protein)
- APOA1 (apolipoprotein A1)
- PNLIP (pancreatic lipase)
- CES1 (carboxylesterase 1)
- DGAT2 (diacylglycerol O-acyltransferase 2)
- MGLL (monoglyceride lipase)

Link: http://www.hmdb.ca/metabolites/HMDB52113
